Disease: COG1-CDG
Species: Homo sapiens
Database: Orphanet rare diseases and associated genes
Description: COG1-CDG is an extremely rare form of CDG syndrome characterized clinically in the few cases reported to date by variable signs including microcephaly, growth retardation, psychomotor retardation and facial dysmorphism.
Identifier: ORPHA:263508
Parent terms: is a Congenital disorder of glycosylation-related bone disorder; is a Multiple congenital anomalies/dysmorphic syndrome-intellectual disability; is a Defect in conserved oligomeric Golgi complex; is a Congenital disorder of glycosylation with neurological involvement; is a Genetic multiple congenital anomalies/dysmorphic syndrome-intellectual disability

Associated genes (1):
- COG1 (component of oligomeric golgi complex 1): disease-causing germline mutation(s), PMID:20301507
